Organism: Homo sapiens
Source: Harmonizome dataset GeneRIF Biological Term Annotations
Set type: biological term
Association: gene-biological term associations from literature-supported statements describing functions of genes
Measurement: association by literature curation

Genes (1332):
RUNX2, ZDHHC14, TAPBP, DGUOK, RAD51, KLK3, NOTCH1, SIRT3, CHFR, FADS2, IL1RAP, MIR199A1, PDCD4, GKN1, PITX2, CD5L, JDP2, CTH, MIR155, TNFSF11, CFL1, BAMBI, CD300C, DDIT3, AKR1E2,
PYY, RB1, UBE2E3, CCNB2, CCN3, XRCC1, RBM3, CD82, LRP6, CD86, ITGA6, DIRAS3, COL3A1, INS, MSH2, RIGI, CBL, LEP, CRTAM, EIF4EBP1, SKP2, FCGR3A, SCARB1, INHBB, RXRA,
SELE, CCL27, NCEH1, BRD4, KCNJ8, PDCD5, MIR30D, ERAP1, GRN, LEFTY2, GNAT1, CD68, LDLR, ETS1, ADIPOR1, SLPI, CCL3, AGTR1, PPARGC1B, LGALS7, MYF5, CD24, PARP1, CD1D, BTLA,
RND3, DGCR8, PDGFA, RAP1B, CA2, ELAVL1, H4C16, AGER, E2F5, MMP13, MIR106A, NDRG2, BSG, MIR452, RETN, PTPN2, BAG4, TGFBR3, NBL1, ITGB2, RAF1, PAX7, RAMP3, GADD45G, MIR337,
FMR1, COL4A6, SSTR2, PLD2, UGCG, SCNN1A, PIK3CA, IRS1, FN1, PRKCZ, TNFSF13, IFNG, TJP1, ANP32B, RARRES2, INHBA, ZG16, GCG, MYCN, CTNNB1, ICAM2, YY1, IGF1R, NDUFS3, CFAP410,
IGFBP5, MIR224, UBASH3B, CD200, GABRB3, CD300A, INHBE, STAR, TP53, APOA1, ZNF148, ADAM9, RAB33A, BDKRB2, MIR24-1, IL10, MIR20A, NOTCH3, FBLN1, MIR193B, PACRG, SLC16A1, AQP7, IL22, MX2,
SST, PCDH10, FASN, TGFBR2, UNC5C, AXL, FZD1, CIDEC, TET2, LZTS1, JUN, MYCT1, DFFB, SLC1A5, NRXN1, CXCL12, RPS6KB1, TMBIM6, SATB1, HIPK2, PCDH17, GATA1, NAPEPLD, NEAT1, NME1,
PTGS1, SNAI1, PTPRC, MIR101-1, SGK1, CCND1, FOXL2, SLC9A3, XRCC5, MIR326, PDPK1, SOX10, SGPL1, TP53BP2, OTX2, BTG1, FOS, TPM2, DUSP1, CEBPD, KDR, CD55, CRHR1, HLA-C, SYNM,
ABCG2, MAP1LC3B, TMEM184C, CD207, MCM7, SLC39A6, MIR21, FSTL3, SLC39A1, LATS1, PHLPP1, SMARCA4, BMPR2, FOXO3, GIMAP4, PLK1, CDK2, UBTD2, DICER1, SFN, CLDN6, LATS2, PROM1, SCGB1A1, TNFSF9,
PDSS2, ELANE, PDIA3, FAT1, CDX1, KCND3, ACTBL2, NEFL, MIR211, SLC2A4, MIR129-1, ADRA1B, SOCS1, H3C15, DEFB1, APOE, ARHGAP26, MCL1, SERPINB4, CDKN1B, BTK, NR4A2, DAPK1, LIF, PRSS3,
NOD2, BOC, NDUFA13, FGL1, PIM1, PLA2G7, MYLK, ICAM1, PTK6, ADIPOR2, BMP2, CTSS, CD80, CRP, NAMPT, CD79B, EVA1A, LYNX1, MET, COL4A3, MIR149, SYK, CBS, HLA-F, CRH,
CILP2, CBX7, MT-ND1, WNT1, MEPE, CFL2, CRHBP, UCHL1, RGS1, ABCC4, TAP1, MIR145, RTN4R, ZIC1, UCN, XIAP, MIR372, HLA-A, NOTCH2, MIR633, MCPH1, FST, ITCH, NEDD4L, CHEK2,
MIR320A, ADI1, EGFR, MIR365A, CACNA1D, TPI1, INSR, SLC19A3, MIR16-2, VCP, NOP53, RACGAP1, CD9, PHB1, KCNQ1, SORT1, AXIN1, CLN5, ZAP70, SMC3, TRPM7, F2RL3, GAPDH, ARHGAP35, RAMP1,
SFRP5, SH3BGRL, GALNT2, GABRP, OMG, DYNLRB2, TNFRSF11A, CRNDE, TWIST1, GNPAT, S100A4, IGFBP7, CCN2, SOX17, PSRC1, MMP9, PTPN1, CDON, MIB2, FOXP3, FADS1, MAT1A, MIR96, PRMT5, ABI3BP,
CASP14, MIR217, CASP3, ACOX1, HOXA10, SIM2, NPEPPS, SMAD4, SIRT6, EDN1, PRL, PSEN1, IFN1@, TYRO3, SLURP1, CDK2AP1, CIP2A, MUC1, TNF, USF2, SNAI2, NR1H4, MIR494, TNFRSF10B, IFNB1,
HGF, MIR197, ASIP, DKK3, MIR194-1, PRSS50, MIR198, KLK8, RBBP7, MMP1, HDAC7, MIR367, TFRC, VEGFC, MIR383, MIR208A, TIMP3, NEK6, PPARGC1A, HSF1, ADAM10, HLA-E, DLK1, OPRM1, MIR574,
CGGBP1, HP, NEDD4, MUC4, TERT, PTPRH, BMPR1A, CREBBP, MIR33A, CLC, RAB4A, CDT1, PGRMC1, GLI1, EN2, TGFBR1, E2F1, EIF2AK2, CCNA2, HIF1A, HSD11B1, ASF1B, MIR34C, MYO5B, CDH17,
ACO1, NLRP3, VGF, HCK, OVCA2, RPA2, PPIA, IGF2BP1, RET, PDP1, HSPA4, ALCAM, MSTN, DEFB109A, GRM2, CD40LG, SREK1IP1, LCN2, TUBB3, MIR22, PTPN11, LRP1, SRF, PDGFC, CXCL10,
BIRC2, MT1G, PSMD10, ITLN1, DCK, ID4, MIR181A2, MMP7, ZFAS1, MIR376A1, MITF, DUOX2, SLC3A2, QKI, BRAF, SREK1, TUBB4A, TTR, FOXO4, FAS, MIR222, CYFIP2, HTRA2, ACE, TYR,
TLR2, PRTN3, KAT8, NFATC4, ADA, EWSR1, MIR135B, TP73, RSF1, BCL2L12, MIR141, CD1C, APAF1, GNG2, NEWENTRY, HTRA3, CFLAR, CLDN4, ITGA2, SOX7, BAG1, MIR212, MTDH, IQGAP1, GSK3B,
RUNX3, CLDN1, NOS3, ZFP36L1, MIR20B, MIR15B, MIR491, SIN3A, EZH2, UGT1A, ABCB1, MIR125B1, MIR133B, HSPG2, MT1X, TNFSF13B, BACH2, MIR181A1, ADM, BCL2, CTNNA1, STXBP3, REST, MIR30A, RPS27A,
WWP2, CHGA, LDOC1, KRT8, MMP2, GJA1, ITGAV, CKS1B, FOXP1, MIR124-1, CDK4, SET, PPP1R13B, BAD, TES, CD14, ZBTB10, FAM107A, IFI27, MIR143, SOCS3, IGFBP4, CSDE1, MIR140, MIR27A,
GJB2, EZR, ARID1A, TNFSF10, DNMT3A, SOX4, PIP, MMP3, MIR199A2, GZMB, THY1, FOXO1, WNT3, CSF3, AFDN, MAPK7, SIGIRR, MIR205, MIR1-1, HSPB1, GNRH1, ALKBH2, NRP1, SPINK5, RBM39,
SELENBP1, CD46, HOPX, RUNX1T1, FMO1, CD4, EGF, SOSTDC1, HNF4A, IDO1, MSRA, USF1, MIR19B1, SERPINF1, FOXA1, SELENOF, ABCC2, TNFRSF8, IL2RA, KIT, MYB, CASP7, CSF2, SPI1, KAT2B,
CRHR2, MIR137, MIR200C, IGF1, ESM1, SLC9A2, NEDD8, SPARCL1, CD1A, ADAMTS4, DMRT1, MAP1LC3A, DHCR24, ASCL2, MECOM, TFAM, CDH2, TNFRSF11B, MIR200B, CLDN17, DPYSL3, IFNGR1, S100A9, NOD1, NDRG4,
NR4A3, SLC5A1, UNC5B, RXFP1, ENO1, PRC1, TIMP1, SOX2, EOMES, XAF1, NRG4, MIR15A, CHD5, ANGPT2, MIR760, TRO, AHR, PROK1, MGLL, CCDC80, MIRLET7C, PPP1R7, SIRT1, RORA, ADAMTS5,
PRDM1, FAAH, MIR451A, RASL11A, FHL1, GABARAP, CNTNAP2, OCLN, TOP2A, LIPF, S100A2, SMAD2, VEGFA, SCGB3A1, NR1H2, NGF, RELB, SUV39H2, MSRB2, PTGER4, MIR23B, PPFIA2, PIK3CG, NR3C1, PROX1,
CCR7, CDK1, TNFAIP3, MIR28, ERBB2, ATP5F1B, FCAR, CCL20, MIR125A, ACSS2, FLT1, CASP8AP2, ICOSLG, SP1, RRM2, THBS2, NME3, LPIN1, BCL2L11, GFAP, ARHGAP5, IFNL1, CDA, MIR214, MEOX2,
DELEC1, FGF2, ANGPT1, HIRA, CYP2D6, ADAMTS9, DDX3X, PDGFRB, ANXA5, E2F2, GMNN, AZGP1, HTRA1, CACYBP, LEFTY1, MIR126, NAV2, PTGER3, SMAD6, MIR132, HPGD, ITGA4, BDNF, PCLAF, NLGN1,
PINK1, CA13, IL4, TFF3, SNCA, ZNF703, NUPR1, CXCR6, MIR503, SECISBP2L, CMTM3, SNTA1, TLN2, KCNIP2, ADIPOQ, ORAI1, ROCK2, GPX3, LXN, HSPA1A, CADM1, POU2F1, KLF4, TLR7, ING3,
RAD23B, NDUFV2, SPRY2, HNRNPUL1, MIR10A, MIR146A, KCNH2, CALR, MAPK14, DCN, ZNF443, LIMD1, ID3, B3GNT6, ITGA1, CCN1, MT1F, TMEFF2, PRRC2C, GIPR, STAT5A, C2orf68, MAOA, GABRE, CBX5,
BCL10, BCL2L1, SERPINH1, SLC25A47, PCNA, ITIH5, DLL1, HSPA5, CX3CR1, ELOVL6, BCL6, WNT5A, IL10RA, COL1A2, TRAF4, BIRC5, NDRG1, MAT2A, EDNRA, CD44, CALCA, WLS, DHX32, SIRT2, PCMT1,
DAGLA, MIR16-1, GPER1, MIR497, SLIT2, VRK2, MIR625, CD40, YAP1, ABCA1, SREBF1, GADD45B, MIR182, MIR129-2, HDAC2, RNF8, F7, TSC1, EIF6, CTDSPL, ING2, POLR1H, GAS5, ATP2B4, MIR192,
SOAT1, FGFR1, SPHK1, SKI, TSC2, LRG1, ESRRA, TMEM8B, LTBP4, LOC100128226, STAT3, THRB, AR, AQP5, GLIPR1, CCL26, TGM4, PPARG, MIR302A, IL13, BIRC3, ABI1, POU5F1, BMP7, FGFR2,
TRPV6, TAGLN, PYCARD, LY96, MDM2, CDC14B, HOXB13, SEMA3A, CSTP1, ADRA1A, CCR5, STOM, NDN, SAMHD1, CDH1, NR4A1, ECE2, PAX2, MT1A, ATM, SASH1, CXCR3, SFRP1, BNIPL, MIR218-1,
CCL5, TFAP2A, MIR128-2, MARVELD3, PLAGL1, ASIC1, MT2A, HHATL, ENPP1, CD79A, PEBP1, IL17F, MIR1234, STIM1, DIABLO, ABCC1, FYN, IGFBP6, HSP90B1, VCAN, MAP4, SLC30A1, FCER1A, MRC2, SP7,
NFE2L2, AQP1, TNFRSF1A, ADAMTS13, PSPC1, EIF4E, SLC23A2, VASH2, CDH16, PDE4B, PAX3, MALT1, SERPINB3, MIR30E, MIR215, BECN1, EGR1, CFTR, SHH, SPARC, DEK, PTHLH, ENAH, PTPRF, KCNJ2,
MRTFA, UTP11, PRKN, F2RL1, HSPA8, CASP10, NFKBIA, ESR1, MTOR, MIR29A, SS18, RGS5, RPS19, CHAF1B, MS4A2, TSC22D3, HOXA9, PRKCA, GTF2A1L, SPDEF, PPARD, NEURL1, FTL, PDE4C, SLC2A1,
SLC26A3, ERG, RHOB, IL32, SLC46A1, ITGB1, MAPK8, ENDOG, HNF1A, CAT, ADAMTS16, MIR5739, PAG1, BNIP3, GATA3, ST14, RACK1, MIRLET7B, CDH3, ERRFI1, TLR4, MIR200A, MAPK1, TK2, S100A10,
SOD2, CRYM, MIR325, CDC73, VCAM1, ACE2, SP3, FEM1B, CST6, CXCL8, NAIF1, SUMO2, NCOA3, FASLG, GCM1, GOLM1, CANX, TXNRD1, RBP2, PTGER2, HES1, IL1RN, PEG10, DKK1, TPM1,
SLC29A1, TP63, MIR99A, MZB1, AKT1, CES2, KBTBD3, GHRL, ARHGDIB, NANOG, FABP1, SUMO3, NOG, SFRP2, SLC22A5, ST2, ACACA, SOD1, RARB, MIR196A1, CLDN10, RBP4, CLU, P2RY12, CDK6,
AQP3, LONP1, PPM1D, NFKB1, F2R, TRA, MAPK8IP1, MESP2, PPP1R13L, OPRPN, EIF4EBP2, FZD5, MIR194-2, CXCL9, IGFBP1, PIGR, MICA, SMAD1, GAD1, ARHGEF25, INHBC, DAZAP2, HINT1, RREB1, LACRT,
CDH5, S100A12, MIR29C, DIO2, NPRL2, ILK, SERPINB5, HTR2A, MIR122, KRAS, MIR221, TCF7, CRYAB, NUP214, PLK4, KCTD11, WIF1, CIITA, TAPBPL, CD274, IL7R, CAV1, DSTN, GCNT3, PDGFB,
MIR375, MIR518B, IL17RD, TRIM33, CKAP2L, RASSF5, LYN, SLAMF1, CEBPA, TLR3, ESPL1, PTGIS, MIR543, NPM1, ERVW-1, MIR18A, TRIB3, KRT18, PPBP, TNFAIP6, BAG3, PGR, PGRMC2, CNDP1, MIR125B2,
STEAP1, OSGIN1, RASSF1, TBX21, PCSK6, HCAR2, CDKN2A, CCNF, PTGS2, TRPC6, F3, GAS6, PIK3R1, CLK1, PTEN, XRCC6, SFRP4, GPX4, NTN4, PER3, THBD, MIR27B, MIR204, BMP6, VIM,
MIR133A1, PTAFR, PFN1, ABCG1, SUPT20H, BAX, SNORD103C, BAK1, MIR148A, CLDN11, HMGCS2, ENG, DPP4, PTK2, ITGAM, FSTL1, GBA2, RECK, HSPD1, LIMA1, CA1, TRIM21, KISS1, NPTX2, IL6R,
MIR374B, SH3GLB1, BST2, HOXB4, MIR218-2, ADAMTS15, GDF3, AGT, RAB6A, MIR9-1, ADAM17, IL1B, ATF2, SLC44A1, ALOX5, IFNK, CDKN1A, MIR223, RPS6KA6, GMPR, ARL6IP5, CCND2, MVP, CALCRL, HMCN1,
MIR26A1, BMI1, DUSP6, KLF17, DLG3, ADAM23, SYP, MIR613, BRCA1, TRAF2, ITM2B, PTX3, NKX3-1, IL6, MUC2, MIRLET7A1, MAPK3, CD28, IL18, NBN, TK1, TNFRSF10A, MIR106B, ADAMTS1, TIMP2,
SULF1, MAGEA1, RNASE3, RGS2, SERPINE1, SMR3A, MUC5AC, CLDN2, MRS2, TNFRSF1B, DEFB103B, PSMB8, FTMT, STEAP3, PRDM2, NR1H3, IFNA2, CRIP2, TGFB1, PRKCE, WT1, GDE1, KLF6, MYC, AGMAT,
GSN, MMP14, CD47, MIR34A, ZBTB14, CCN5, SRPX, UNC5D, MIR193A, SMAD7, WASF2, DDR1, PPARA, PIN1, PSAP, AQP4, TEK, DNMT3B, MIR424, MSH6, UFL1, RAC1, MT3, TNFRSF13C, GIMAP1,
MIR142, APP, PRKAB1, MIR195, PTTG1, IL17A, HSD11B2, CEBPB, COL4A5, HMGCR, KLF5, L3MBTL4, HLA-G, MIR152, CLDN3, PBX1, APC, FGFR3, NR0B2, SUMO1, TLR9, CXCR4, MIR203A, CDCA8, SPP1,
TUBB, RCC2, ING4, CCL2, LGALS3, AQP9, CEBPZ, GAS1, BBC3, IL5, P2RX3, KDM3A, KL, NOL3, CTNNBIP1, CD36, CDH13, MIR17, CYP11B1, SELL, COL1A1, PLEKHM2, MIR101-2, PRKCB, TACR1,
PDK4, MYH9, BCL3, CDC42, GRM1, TCEAL4, SMG1, P4HA1, RELA, ITGB4, FHIT, CCNE1, CASR, IL5RA, HSPA2, TRPV4, DLEC1, ITGB3, CTTN, PECAM1, EIF2S1, CAPN2, EDN3, ID1, IL6ST,
MUC6, COMT, HLA-J, CASP9, ITGAL, YPEL3, CCL18

Gene list: downregulated
